hypoglossal nerve
Homo sapiens, Harmonizome dataset TISSUES Text-mining Tissue Protein Expression Evidence Scores

The hypoglossal nerve enervates the muscles of the tongue. (BRENDA Tissue and Enzyme Source Ontology, BTO_0003386)

Set type: tissue
Association: protein-tissue associations from automated text-mining of biomedical literature
Measurement: association by text-mining

Genes (113):
CHAT, FEV, ACHE, NGFR, ADSL, SLC18A3, ARF4, DPYSL4, TRA2B, TXLNG, GDNF, RPIA, USH1G, DBX1, PHIP, PIK3R3, NUP62, KRT84, COL6A1, HOXD4, CST7, ECE2, GPHN, SHC3, CRMP1,
TBCE, CANX, NT5C2, NCBP1, REXO2, PIK3R2, CTSC, TACSTD2, NCF4, HRK, CHRNA4, CNTF, HOXB5, SYP, SMAD9, SHC1, KRT83, C5, DPYSL5, ANXA3, NF2, BCS1L, SLC17A6, SHC2, B4GALNT1,
MC5R, TAC1, IGLL5, NAIP, DPYSL2, NPB, REG3A, NGF, STMN2, NTF4, HOXB1, ADORA1, FKTN, YWHAQ, AMHR2, HCRTR1, KLK8, MST1, CRLF1, LMX1B, WNT7B, GFAP, BDNF, ADAMTS1, OPA1,
ARF1, ANOS1, TXNRD1, KLF6, IMMT, CALCA, MC2R, MC3R, BSN, ETS2, SDHD, PHGDH, JMJD6, STAB2, FOS, GRIA1, WDFY2, TARDBP, ACP3, GPANK1, TXN, NF1, NTF3, CES1, BMPR1A,
IL1R1, ECE1, GLB1, OPRM1, CCR2, SOD2, P2RX2, TYK2, ARF3, GRIA4, ARSA, GALC, AKT2
